Organism: Homo sapiens
Source: Harmonizome dataset GO Biological Process Annotations 2015
Set type: biological process

Genes (377):
AKAP17A, ULBP2, PIK3CG, CHD7, POU2F2, NTRK1, CEBPG, NDRG1, TLR1, SKAP2, DNAJA3, NCK1, RORA, IL15, HSPD1, FYN, KIR3DS1, CD3D, NCSTN, SLA2, IKZF1, GLI3, NHEJ1, SLC11A1, ANXA1,
TBX21, UBD, IFNG, CHRNB2, STXBP2, ADA, ZNF683, TYROBP, SNCA, IL18R1, CHGA, TBK1, HDAC5, BATF3, CXCR2, HDAC9, CD180, CD40, IFNA8, EDN1, BATF2, CD80, ZBTB1, STOML2, IL13,
TNFRSF4, RPL22, MRGPRX2, STXBP3, LBP, PRG3, FADD, CRTC3, SPI1, CXCL12, CD4, VAV1, STAT5B, BANK1, TLR8, DCLRE1C, ITGB1, RIPK3, LILRB1, CASP8, RUNX2, MLH1, FZD5, EXOSC3, PRKCB,
ERCC1, ITGAM, CHRNA4, NCOR1, LRRC8A, GATA3, VAMP7, TLR2, PPP3CA, CSF1, RAG2, IFNA7, ATP7A, PTPN22, CLEC7A, BCL11A, HHEX, CXADR, CD276, EXO1, IFNA14, BLM, CD40LG, PRLR, IL10,
TYRO3, TXK, FNIP1, GAPT, B2M, FKBP1A, BRAF, IMPDH2, IFNK, CD2, SHH, ITGA4, AZU1, LAX1, CCL3, RC3H1, CLEC4F, ADAM17, DDOST, PAX1, TGFBR2, ONECUT1, CAMK4, IFNE, DCSTAMP,
MALT1, FOXP1, IFNA21, CXCR5, CX3CR1, AXL, CD7, APC, TP53, DCAF1, CD3G, TUSC2, LGALS1, RIPK2, MERTK, NEDD4, CBFB, ZBTB32, RPS6, STX11, MYB, SEMA4A, ACKR2, PYCARD, ANXA3,
RAG1, MSH2, SYK, PLCG2, AIF1, TNFSF8, PRKDC, EDN2, PTK2B, CCND3, RNF168, S100A12, IL2, LAT, P2RX7, HSH2D, VAMP2, PATZ1, POU1F1, PTPRC, CD79A, IFNAR1, ELF4, SH2D1B, CLCF1,
CXCR4, ADAM10, ULBP1, KIT, HLA-E, KLF6, CADM1, CBLB, IL12B, INS, SLAMF1, IL4, CX3CL1, IFNB1, PREX1, PPP3CB, TLR4, TNFSF14, IMPDH1, CD1C, JMJD6, CXCL8, HMGB1, RORC, PKNOX1,
ADAM9, IFNA10, BCL11B, TXLNA, SELPLG, PIK3R1, VCAM1, PRKCE, BCL6, WNT1, ID2, DHRS2, ICAM1, TPD52, PI4K2A, TREML2, SLC7A2, WNT4, SMAD3, TCF3, XRCC4, NCK2, AICDA, BTN3A1, CDK6,
LCK, MS4A1, LYL1, LAT2, MEF2C, SWAP70, SATB1, TNFSF4, ITK, IL21R, ABL1, IKZF3, CTNNB1, SLAMF7, CD3E, BAX, KIF13B, ITGAL, FLT3LG, ITGAD, BCL3, LY6D, ITGB2, CPLX2, PRKCD,
TLR7, CSF2, PFDN1, CCL5, IFNA5, MICB, MICA, TRAF6, LEF1, CD151, ZAP70, DPP4, JUN, ABL2, EGR1, F2RL1, FCER1G, JAK3, TNFSF18, HPRT1, STAT5A, AZI2, CTPS1, CD86, BCL2,
FOXP3, TLR3, TOLLIP, PSMB10, TICAM1, IL7R, TGFB1, JAML, RAB27A, LGALS8, BLK, PTPN2, IRF4, HYAL2, POLM, MYO1F, GIMAP1, DOCK2, FKBP1B, RC3H2, IFNA6, NOTCH2, FLT3, CRIP3, CD8A,
EXOSC6, ZFP36L2, GPR183, LTBR, BATF, TCF7, PIK3CD, CD8B, FZD8, CD28, SPACA3, ZNF3, IFNA4, LCP1, RSAD2, S100A13, IL23A, UNC13D, NKX2-3, RBPJ, BLNK, LIG4, PSEN2, BST2, MT1G,
PSEN1, MSH6, CMTM7, IFNA17, IFNA16, JAG2, RNF8, NKAP, RHOH, BTK, HDAC4, KLRF2, FUT7, WAS, MPZL2, CLU, RASGRP1, NLRC3, ZFP36L1, SOX4, CD93, ULBP3, MILR1, IRF1, LCP2,
IL18, DOCK8, PTGER4, PLA2G3, SBNO2, IFNW1, SP3, NCR1, FZD7, VAMP8, KMT2E, CR2, DLG1, HELLS, MAFB, EOMES, NFAM1, IL11, ITFG2, IGBP1, NBN, FZD9, CRTAM, ATP11C, TNFSF9,
PLCL2, RELB

Gene set: leukocyte activation
A change in morphology and behavior of a leukocyte resulting from exposure to a specific antigen, mitogen, cytokine, cellular ligand, or soluble factor. (Gene Ontology, GO_0045321)
Link: http://amigo.geneontology.org/amigo/term/GO:0045321
